Organism: Mus musculus
Source: Alliance of Genome Resources curated wild-type expression
Aspect: anatomical structure

Genes expressed here (1):
- Inka2 (inka box actin regulator 2): (TS23, RNA in situ) PMID:21267068

Structure: cerebellum intraventricular portion marginal layer
Identifier: EMAPA:18557
Parent terms: part of cerebellum intraventricular portion
